Cell type: Regulatory T (Treg) cell, Blood, Breast Cancer
Species: Homo sapiens
Database: CellMarker 2.0
Cell Ontology: CL:0000815
Papers: [Dendritic cells reduce the number and function of CD4+CD25+ cells in cytokine-induced killer cells]. Zhonghua yi xue za zhi 2006 (PMID 16405818)
Tissue: Blood
Condition: Breast Cancer

Marker genes (2):
- CD4 (CD4 molecule): experiment (PMID 16405818)
- IL2RA (interleukin 2 receptor subunit alpha): reported as CD25; experiment (PMID 16405818)
